# P5.p hermaphrodite

Organism: Caenorhabditis elegans
Source: WormBase anatomy annotations

descendent cell of post-embryonic blast cell P5, posterior, in hermaphrodite.

Genes expressed here (72):
- mir-48 (ncRNA): WBPaper00026854
- smo-1 (Small ubiquitin-related modifier): WBPaper00024467
- lin-35 (Retinoblastoma-like protein homolog lin-35): WBPaper00003329
- apr-1 (Adenomatous polyposis coli protein;Adenomatous polyposis coli protein-related protein 1): WBPaper00003991
- mir-61 (ncRNA): WBPaper00026909; WBPaper00032927
- egl-17 (uncharacterized protein): WBPaper00006348
- bar-1 (Beta-catenin/armadillo-related protein 1): WBPaper00003200
- trr-1 (Transcription-associated protein 1): WBPaper00013412
- sur-2 (Mediator of RNA polymerase II transcription subunit 23): WBPaper00002286
- cki-1 (Cyclin-dependent kinase inhibitor 1): WBPaper00003201; WBPaper00029059
- let-7 (ncRNA): WBPaper00026854
- sel-1 (S5 DRBM domain-containing protein): WBPaper00002660
- pry-1 (Axin-like protein pry-1): WBPaper00005278
- sop-3 (Mediator complex subunit 1;Mediator of RNA polymerase II transcription subunit 1.1): WBPaper00004616
- puf-8 (PUM-HD domain-containing protein): WBPaper00028346
- lin-12 (lin-12/Notch intracellular domain): WBPaper00003203; WBPaper00002277; WBPaper00041920
- smp-1 (Sema domain-containing protein;Semaphorin-1A): WBPaper00025240
- lag-2 (Protein lag-2): WBPaper00006450
- set-2 (Histone-lysine N-methyltransferase set-2): WBPaper00032309; WBPaper00035979
- pig-1 (Maternal embryonic leucine zipper kinase): uncertain, WBPaper00027680
- ref-2 (Zinc finger transcription factor ref-2): WBPaper00005355
- sel-8 (Protein lag-3): WBPaper00004207
- lin-11 (Protein lin-11): WBPaper00005954; WBPaper00026909; WBPaper00032102
- vrk-1 (Serine/threonine-protein kinase VRK1): WBPaper00035100
- mir-84 (ncRNA): WBPaper00025025
- cdf-1 (Cation diffusion facilitator family protein 1;Zinc transporter 1): WBPaper00005255
- eor-1 (C2H2-type domain-containing protein;Zinc finger protein): WBPaper00005344
- atg-4.1 (Cysteine protease atg-4.1): WBPaper00029055
- let-60 (Ras protein let-60): WBPaper00003049
- sur-5 (Acetoacetyl-CoA synthetase): WBPaper00003142
- ect-2 (Protein ECT2): WBPaper00026774
- lin-36 (Protein lin-36): WBPaper00003632
- osm-11 (Notch ligand osm-11): WBPaper00032102
- egl-18 (Putative transcription factor egl-18): WBPaper00005609
- sel-2 (Putative neurobeachin homolog): WBPaper00028987 | uncertain, WBPaper00005281
- dpy-22 (Mediator of RNA polymerase II transcription subunit 12): WBPaper00005632
- unc-62 (Homeobox protein unc-62): WBPaper00029055; WBPaper00035102
- gon-14 (HAT C-terminal dimerization domain-containing protein): WBPaper00026963
- lin-4 (ncRNA): WBPaper00026854
- cki-2 (Cyclin-dependent kinase inhibitor domain-containing protein): WBPaper00034720
- lin-39 (Homeobox protein lin-39): WBPaper00001767; WBPaper00003007; WBPaper00027035; 2 more
- let-765 (Protein strawberry notch homolog): WBPaper00036029
- alx-1 (Apoptosis-linked gene 2-interacting protein X 1): WBPaper00026869
- evl-20 (ADP-ribosylation factor-like protein 2): WBPaper00005256
- nhr-25 (Nuclear hormone receptor family member nhr-25): WBPaper00024419
- sem-4 (Spalt-like protein sem-4): WBPaper00004300
- dpl-1 (Transcription factor dpl-1): WBPaper00004635
- dab-1 (PID domain-containing protein): WBPaper00006219
- lin-31 (Protein lin-31): WBPaper00003078; WBPaper00004442
- wdr-5.1 (WD repeat-containing protein wdr-5.1): WBPaper00032309
- let-418 (Protein let-418): WBPaper00004491
- alg-1 (Protein argonaute-1): WBPaper00034755
- pak-1 (Serine/threonine-protein kinase pak-1): WBPaper00041589
- ddb-1 (DNA damage-binding protein 1): WBPaper00028868
- lip-1 (Dual specificity protein phosphatase lip-1): WBPaper00004542; WBPaper00029401; WBPaper00032102
- dep-1 (Receptor-type tyrosine-protein phosphatase dep-1): WBPaper00025197
- sem-5 (Sex muscle abnormal protein 5): WBPaper00027119
- set-16 (PHD-type domain-containing protein): WBPaper00035979
- eps-8 (SAM domain-containing protein;SH3 domain-containing protein): WBPaper00027626
- set-1 (Histone-lysine N-methyltransferase set-1;SET domain-containing protein): WBPaper00005352
- lin-14 (Protein lin-14): WBPaper00001137; WBPaper00001468
- ceh-20 (Homeobox protein ceh-20): WBPaper00025016; WBPaper00028766; WBPaper00035102
- lin-13 (Zinc finger protein lin-13): uncertain, WBPaper00004202
- dre-1 (F-box domain-containing protein;F-box protein dre-1): WBPaper00029151
- daf-12 (Nuclear hormone receptor HR3;Nuclear hormone receptor family member daf-12): WBPaper00004181
- lin-25 (Protein lin-25): WBPaper00003330
- vav-1 (Protein vav;Protein vav-1): WBPaper00026909
- lin-53 (putative histone-binding protein lin-53): WBPaper00003329
- let-502 (Rho-associated protein kinase let-502): WBPaper00041530
- plx-1 (Sema domain-containing protein): WBPaper00005257; WBPaper00025151; WBPaper00025240
- let-23 (Receptor tyrosine-protein kinase let-23;receptor protein-tyrosine kinase): WBPaper00002436; WBPaper00003566
- eor-2 (EOR-2): WBPaper00005344

Identifier: WBbt:0008121
Parent terms: is a P5.p; is a vulval precursor cell
